microRNA: gga-miR-150
Species: Gallus gallus
Database: miRecords validated targets

Validated targets (1):
- MYB (MYB proto-oncogene, transcription factor): PMID 20813039
